Organism: Homo sapiens
Source: DisGeNET, all sources
Class: Disease or Syndrome

Score 0.3 or more (2):
- AGXT (alanine--glyoxylate aminotransferase)
- AGK (acylglycerol kinase)

Score 0.1 to 0.3 (1):
- AGT (angiotensinogen)

Score below 0.1, mostly text-mined (24):
HAO2, HAO1, PTHLH, GRHPR, AAVS1, DAO, NQO1, SLC26A3, HSPD1, PAEP, PAX2, PLP1, RET, SP100, TTR, SUMO1, APPBP2, PRDX5, SOSTDC1, HSPA14, PDXP, SLC36A1, OR10A4, ARLN

Disease: Primary hyperoxaluria, type I
UMLS: C0268164
